Transcription factor: SKOR2 (SKI family transcriptional corepressor 2)
Species: Homo sapiens
Database: ChEA3, ARCHS4 co-expression library
Content: the 300 genes whose expression follows the factor's most closely across public RNA-seq samples

Co-expressed genes (300):
FOXF2 SP8 FOXB2 ZIC5 STAU1 SAPCD2P1 GSG1L RANGAP1 FBXL19 ZFHX3 HMX1 SOX12 ZNF282 MAZ TBC1D10B MYBBP1A FBRSL1 CXXC4 POLRMT RNF187 MBD3 DHX37 SBK1 PNMA6B LMNB2
ZNF316 NCLN ZNF768 TELO2 SCAF1 IRAK1 TAOK2 TRIM11 TEX101 STK11 STUM RNF40 CBX6 SCRIB ESPNL ZNF703 CENPB SBF1 FAM171A2 ZNF503 CDC25A PELP1 ASPNAT IRF2BP1 KLF15
KRABD3 PPP1R9B FBRS SCARF2 ERF SMG5 ADGRL1 KLF16 KIF26A CBARP NOVA2 SRCAP ZNF512B CLUH KDM5C FOXK1 FAM90A16 SKOR1 GPRIN1 HIC2 SLC25A10 NSG2 ZNF598 NEURL4 MCRIP1
HNRNPUL2-BSCL2 ZNF777 CCDC85C PPFIA3 UPF1 HS3ST4 ZC3H7B DPYSL3 TSSK5P ZNF787 PKD1P1 PGAM5 DISP2 RIMS4 CERS1 PKN3 PRRC2B SEPTIN3 KIF7 GOLGA2P7 HOXC12 SAMD11 PIK3R2 CSNK1D TRIM28
NACC1 EBF3 TRIM41 PLPPR3 PTMS REPIN1 TUBB2B SESN2 MEX3D SAPCD2P4 PCNX3 CBX2 POLD1 SLC4A2 HCFC1 CUL3 POU3F2 KIF21B B4GALNT4 TPRN RGS8 HMGB3 NPAS1 ANKRD30BL SREBF2
BCR CELF3 DUX4L7 LRP3 EVI5L ENTREP3 RIMBP3 MAPK8IP2 CHAF1A DPYSL5 AUTS2 TRIM65 GPSM1 MAP7D1 ADRA2C PRRC2A DGCR2 IGLON5 CNTROB NELFB INTS1 ZNF444 FAM219A VARS1 GCN1
SIX2 ARVCF DUSP8 REXO1 GRIN2D UNC119B STMN3 TMEM198 TTLL12 MEGF8 TONSL PNMA6A LEMD2 AP3D1 ARHGAP33 TRIM67 RAC3 APC2 WIZ IFRD2 TNRC18 ANKRD13B HOXD13 SH3GL1 BOP1
GRK6 UBE2V1P4 CA8 ZNF205 SCRT2 NYAP1 E2F1 MTSS2 TUBB3 CHD3 OBSL1 PKN1 ADCY1 CACNA1H CTIF MAPT PHRF1 PHF21B TMEM259 NPLOC4 KCTD17 CCNF LBX1 WNT3A ZNF579
SMARCA4 CNTFR ELOA3P TNPO2 PTPRS CELSR3 BRSK2 NLGN2 IPO4 SETD1A PCP2 TRMT61A USP22 CRMP1 GNG13 DIRAS1 MLLT1 NAT14 KIF3C CALB1 BRF1 PIM3 EPHB4 GFER LMTK3
PCP4 LRFN1 PIGQ FASN PODXL2 TBKBP1 CDK5R1 HGH1 MDGA1 TRPC3 PVALB UBE2O LETM1 MICALL1 ITIH6 SNAPC4 ZNF746 CAMSAP3 CIC PEG10 FEZF2 GPC2 KHSRP HDGF PUS1
PPP1R26P2 LLGL1 FAAP100 PLEKHH3 CAPN15 DNAJC5 PPP1R37 ZNF865 ARHGAP39 KMT2B LRRC4B SURF6 HNRNPA1P70 RPUSD1 HDAC5 NCAM1 MPP2 NKAIN1 CACNG7 DAB2IP GRIK5 STRN4 LMX1B CSNK1E FLYWCH1
BRD2 FAM90A9 MVB12B PAGR1 DUX4L19 NRXN2 VARS2 REEP2 INCENP ROBO3 MAPK8IP1 BRSK1 MGAT3 ELFN2 MTCL3 ALDOC JMJD4 POLDIP3 GNA11 NKX1-1 THOP1 IGKV1-35 TCF3 CDC42EP1 DBN1
